# Epithelial cell, Pancreas

Organism: Homo sapiens
Source: CellMarker 2.0
Tissue: Pancreas
Condition: normal

Marker genes (6):
- Insulin: experiment (PMID 9040956)
- Glucagon: experiment (PMID 9040956)
- CDH1 (cadherin 1): experiment (PMID 32354994)
- E-Cadherin: experiment (PMID 19079324)
- EPCAM (epithelial cell adhesion molecule): experiment (PMID 19079324, 20504287, 32988401)
- KRT19 (keratin 19): reported as CK19; experiment (PMID 19079324, 32988401, 34033220)

Cell Ontology: CL:0000066
Papers: Isolation and characterization of a cell line from the epithelial cells of the human fetal pancreas. Cell transplantation 1997 (PMID 9040956) | Epithelial cells within the human pancreas do not coexpress mesenchymal antigens: epithelial-mesenchymal transition is an artifact of cell culture. Laboratory investigation; a journal of technical methods and pathology 2008 (PMID 19079324) | Switching of mesodermal and endodermal properties in hTERT-modified and expanded fetal human pancreatic progenitor cells. Stem cell research & therapy 2010 (PMID 20504287) | Single-cell resolution analysis of the human pancreatic ductal progenitor cell niche. Proceedings of the National Academy of Sciences of the United States of America 2020 (PMID 32354994) | Single-cell transcriptome analysis of tumor and stromal compartments of pancreatic ductal adenocarcinoma primary tumors and metastatic lesions. Genome medicine 2020 (PMID 32988401) | Pancreatic cancer intrinsic PI3Kα activity accelerates metastasis and rewires macrophage component. EMBO molecular medicine 2021 (PMID 34033220)
